Organism: Homo sapiens
Source: Enrichr library DisGeNET
Set type: genes associated with a disease
Resource: https://www.disgenet.org

Genes (13):
- ARVCF (ARVCF delta catenin family member)
- CDC6 (cell division cycle 6)
- COMT (catechol-O-methyltransferase)
- FIG4 (FIG4 phosphoinositide 5-phosphatase)
- GP1BB (glycoprotein Ib platelet subunit beta)
- HIRA (histone cell cycle regulator)
- JMJD1C (jumonji domain containing 1C)
- KCTD1 (potassium channel tetramerization domain containing 1)
- PTPRF (protein tyrosine phosphatase receptor type F)
- RREB1 (ras responsive element binding protein 1)
- SEC24C (SEC24 homolog C, COPII component)
- TBX1 (T-box transcription factor 1)
- UFD1 (ubiquitin recognition factor in ER associated degradation 1)

Gene list: Small earlobe
